Organism: Mus musculus
Source: Alliance of Genome Resources disease annotations
Evidence codes: IEA electronic annotation

Associated genes (1):
- Ccnd1 (cyclin D1): marker via orthology, IEA based on CCND1 (Hsa)

Disease: pancreatic solid pseudopapillary carcinoma
A pancreatic carcinoma that is characterized by its papillary architecture.
Identifier: DOID:6827
Parent terms: is a pancreatic carcinoma
